Organism: Homo sapiens
Source: Rat Genome Database disease ontology annotations
Evidence codes: IAGP association of genotype and phenotype

Genes annotated directly (1):
- ADCY6 (adenylate cyclase 6): IAGP from ClinVar; IAGP from OMIM; IAGP from ClinVar PMID:25741868; 1 more

Disease: lethal congenital contracture syndrome 8
A lethal congenital contracture syndrome characterized by congenital distal joint contractures, reduced fetal movements, and severe motor paralysis leading to death early in the neonatal period that has material basis in homozygous or compound heterozygous mutation in the ADCY6 gene on chromosome 12q13.
Identifier: DOID:0061264
Synonyms: ADCY6-RELATED CONDITION; LCCS8
Parent terms: is a lethal congenital contracture syndrome
